Disease: familial hypocalciuric hypercalcemia 3
Species: Caenorhabditis elegans
Database: Alliance of Genome Resources disease annotations
Description: A familial hypocalciuric hypercalcemia that has material basis in heterozygous mutation in the AP2S1 gene on chromosome 19q13.
Identifier: DOID:0060702
Synonyms: AP2S1-RELATED CONDITION; familial benign hypercalcemia, Oklahoma type; familial benign hypercalcemia, Oklahoma variant; familial benign hypercalcemia, type III; familial hypocalciuric hypercalcemia type 3; familial hypocalciuric hypercalcemia type III
Parent terms: is a familial hypocalciuric hypercalcemia
Evidence codes: IEA electronic annotation

Associated genes (1):
- aps-2 (AP complex subunit sigma): implicated via orthology, IEA based on AP2S1 (Hsa)
